# threonine-tRNA ligase activity

Organism: Aspergillus nidulans FGSC A4
Source: Gene Ontology annotations
Aspect: molecular function
Evidence codes: IBA biological aspect of ancestor; IEA electronic annotation

Catalysis of the reaction: ATP + L-threonine + tRNA(Thr) = AMP + diphosphate + L-threonyl-tRNA(Thr).

Genes annotated directly (2):
- ANIA_05662 (threonine--tRNA ligase THS1): enables, IBA; IEA
- ANIA_00936 (threonine--tRNA ligase MST1): enables, IBA; IEA

Identifier: GO:0004829
Synonyms: threonyl-tRNA synthetase activity
Parent terms: is a aminoacyl-tRNA ligase activity
